glucosylceramide catabolic process
Gallus gallus, Gene Ontology annotations

The chemical reactions and pathways resulting in the breakdown of glucosylceramides, any compound formed by the replacement of the glycosidic hydroxyl group of a cyclic form of glucose by a ceramide group.

Identifier: GO:0006680
Synonyms: glucosylceramide breakdown; glucosylceramide catabolism; glucosylceramide degradation
Parent terms: is a glucosylceramide metabolic process; is a glycosylceramide catabolic process
Aspect: biological process
Evidence codes: IBA biological aspect of ancestor; IEA electronic annotation

Genes annotated directly (3):
- LOC107050229 (glucosylceramidase-like): involved in, IBA; IEA
- LOC107049673 (glucosylceramidase-like): involved in, IBA
- GBA2 (glucosylceramidase beta 2): involved in, IEA
